Organism: Mus musculus
Source: TFLink, small-scale evidence

Targets (2):
- Bhlhe23 (basic helix-loop-helix family, member e23): inferred by curator [TRRUST]; PMID 21858141, 29087512
- Pou4f3 (POU domain, class 4, transcription factor 3): inferred by curator [TRRUST]; PMID 21858141, 29087512

Transcription factor: Tfap2d (transcription factor AP-2, delta)
